# Weill-Marchesani syndrome

Organism: Homo sapiens
Source: Enrichr library Rare Diseases GeneRIF Gene Lists
Set type: genes associated with a disease
Resource: https://www.ncbi.nlm.nih.gov/gene/about-generif

Genes (13):
- TGFB1 (transforming growth factor beta 1)
- LTBP2 (latent transforming growth factor beta binding protein 2)
- ADAMTS17 (ADAM metallopeptidase with thrombospondin type 1 motif 17)
- ADAMTS10 (ADAM metallopeptidase with thrombospondin type 1 motif 10)
- ADAMTSL4 (ADAMTS like 4)
- FBN1 (fibrillin 1)
- FBN2 (fibrillin 2)
- SDC2 (syndecan 2)
- ADAMTS6 (ADAM metallopeptidase with thrombospondin type 1 motif 6)
- CERS3 (ceramide synthase 3)
- LTBP3 (latent transforming growth factor beta binding protein 3)
- TNF (tumor necrosis factor)
- GDF6 (growth differentiation factor 6)
